Organism: Rattus norvegicus
Source: Rat Genome Database disease ontology annotations
Evidence codes: ISO sequence orthology

Genes annotated directly (3):
- Akt1 (AKT serine/threonine kinase 1): ISO PMID:24132918
- Tp53 (tumor protein p53): ISO PMID:28930868
- Vegfd (vascular endothelial growth factor D): ISO PMID:21410412

Disease: pancreatic intraductal papillary-mucinous neoplasm
A pancreatic cancer that is characterized as a slow-growing epithelial neoplasm with ductal differentiation that arises from the exocrine pancreas and grows mostly within the pancreatic ducts.
Identifier: DOID:7575
Synonyms: IPMN
Parent terms: is a malignant exocrine pancreas neoplasm
